# histone H4K12 deacetylase activity, hydrolytic mechanism

Organism: Saccharomyces cerevisiae S288C
Source: Gene Ontology annotations
Aspect: molecular function
Evidence codes: IDA direct assay

Catalysis of the reaction: histone H4 N6-acetyl-L-lysine (position 12) + H2O = histone H4 L-lysine (position 12) + acetate. This reaction represents the removal of an acetyl group from lysine at position 12 of the histone H4 protein.

Complexes and other annotated entities (1):
- RPD3L histone deacetylase complex: enables, IDA PMID:42152683

Identifier: GO:0140937
Synonyms: histone deacetylase activity (H4-K12 specific); histone H4-K12 deacetylase activity
Parent terms: is a histone H4K deacetylase activity; is a histone deacetylase activity, hydrolytic mechanism
